GO term: glucuronylgalactosylproteoglycan 4-beta-N-acetylgalactosaminyltransferase activity
Species: Macaca mulatta
Database: Gene Ontology annotations
Description: Catalysis of the reaction: D-glucuronyl-1,3-beta-D-galactosylproteoglycan + UDP-N-acetylgalactosamine = N-acetyl-D-galactosaminyl-1,4-beta-D-glucuronyl-1,3-beta-D-galactosylproteoglycan + UDP.
Identifier: GO:0047237
Synonyms: glucuronylgalactosylproteoglycan beta-1,4-N-acetylgalactosaminyltransferase activity; N-acetylgalactosaminyltransferase I activity
Parent terms: is a acetylgalactosaminyltransferase activity
Aspect: molecular function
Evidence codes: IEA electronic annotation

Genes annotated directly (3):
- CSGALNACT1 (chondroitin sulfate N-acetylgalactosaminyltransferase 1): enables, IEA
- CSGALNACT2 (chondroitin sulfate N-acetylgalactosaminyltransferase 2): enables, IEA
- EXTL2 (exostosin like glycosyltransferase 2): enables, IEA
